Organism: Homo sapiens
Source: Probes & Drugs

Targets (4):
- TGM1 (transglutaminase 1): biochemical pActivity 4.6
- TGM6 (transglutaminase 6): biochemical pActivity 5.3
- TGM2 (transglutaminase 2): covalent; biochemical pActivity 5.88
- TGM3 (transglutaminase 3): biochemical pActivity 4.7

Compound: TG2-IN-3h
